Organism: Homo sapiens
Source: miEAA, miRTarBase mature

microRNAs (20):
- hsa-miR-155-5p
- hsa-miR-15a-5p
- hsa-miR-192-3p
- hsa-miR-20a-5p
- hsa-miR-302a-3p
- hsa-miR-302b-3p
- hsa-miR-302c-3p
- hsa-miR-302d-3p
- hsa-miR-302e
- hsa-miR-3156-5p
- hsa-miR-372-3p
- hsa-miR-373-3p
- hsa-miR-4727-5p
- hsa-miR-4769-3p
- hsa-miR-520a-3p
- hsa-miR-520b-3p
- hsa-miR-520c-3p
- hsa-miR-520d-3p
- hsa-miR-520e-3p
- hsa-miR-6817-5p

microRNA set: FGF7
